Organism: Homo sapiens
Source: DGIdb

Targets (4):
- HDAC1 (histone deacetylase 1): inhibitor; GuideToPharmacology
- HDAC2 (histone deacetylase 2): inhibitor; GuideToPharmacology
- HDAC3 (histone deacetylase 3): inhibitor; GuideToPharmacology
- HDAC6 (histone deacetylase 6): inhibitor; GuideToPharmacology

Compound: ACY-738
